Disease: peroxisome biogenesis disorder 2B
Species: Homo sapiens
Database: GenCC gene-disease validity submissions
Identifier: MONDO:0008736

Genes (1):
- PEX5 (peroxisomal biogenesis factor 5): definitive (autosomal recessive, G2P) PMID:26220973
